Organism: Pseudomonas aeruginosa PAO1
Source: Gene Ontology annotations
Aspect: molecular function
Evidence codes: IBA biological aspect of ancestor; IEA electronic annotation; ISS sequence or structural similarity

Genes annotated directly (4):
- PA0788 (hypothetical protein): enables, IEA; IBA
- PA0378: enables, IEA; IBA
- mrcB (penicillin-binding protein 1B): enables, IEA; IBA
- ponA (penicillin-binding protein 1A): enables, IEA; ISS; IBA

Genes annotated directly: enables, IEA (4):
- rodA (rod shape-determining protein)
- ftsW (cell division protein FtsW)
- pbpC (penicillin-binding protein 3A)
- ftsI (penicillin-binding protein 3)

GO term: peptidoglycan glycosyltransferase activity
Catalysis of the reaction: [GlcNAc-(1->4)-Mur2Ac(oyl-L-Ala-gamma-D-Glu-L-Lys-D-Ala-D-Ala)](n)-di-trans,octa-cis-undecaprenyl diphosphate + beta-D-GlcNAc-(1->4)-Mur2Ac(oyl-L-Ala-gamma-D-Glu-L-Lys-D-Ala-D-Ala)-di-trans,octa-cis-undecaprenyl diphosphate = [GlcNAc-(1->4)-Mur2Ac(oyl-L-Ala-gamma-D-Glu-L-Lys-D-Ala-D-Ala)](n+1)-di-trans-octa-cis-undecaprenyl diphosphate + di-trans,octa-cis-undecaprenyl diphosphate + H+.
Identifier: GO:0008955
Parent terms: is a hexosyltransferase activity
